# increased plasmacytoma incidence

Organism: Mus musculus
Source: Mouse Genome Informatics, Mammalian Phenotype annotations of single-gene genotypes

greater than the expected number of neoplastic plasma cells in bone or in one of the extramedullary sites occurring in a specific population in a given time period

Genes whose perturbation gives this phenotype (5):
- Il12rb2 (interleukin 12 receptor, beta 2): Il12rb2<tm1Jm>/Il12rb2<tm1Jm> PMID:16081683
- Becn1 (beclin 1, autophagy related): Becn1<tm1Blev>/Becn1<+> PMID:14638851
- Igh (immunoglobulin heavy chain complex): Igh<tm1(Myc)Janz>/Igh<+> PMID:15735016
- Foxn1 (forkhead box N1): Foxn1<nu>/Foxn1<nu> PMID:1729694
- Fdxr (ferredoxin reductase): Fdxr<tm1Xch>/Fdxr<+> PMID:28747430

Identifier: MP:0010286
Synonyms: increased plasma cell lymphoma incidence; increased plasmacytoma susceptibility
Parent terms: is a increased classified tumor incidence
